Organism: Homo sapiens
Source: miEAA, miRWalk GO mature

microRNAs (18):
- hsa-miR-15b-5p
- hsa-miR-10b-5p
- hsa-miR-375-3p
- hsa-miR-30c-5p
- hsa-miR-484
- hsa-miR-30a-5p
- hsa-miR-423-3p
- hsa-miR-361-5p
- hsa-miR-937-3p
- hsa-miR-92b-3p
- hsa-miR-222-3p
- hsa-miR-98-5p
- hsa-miR-25-3p
- hsa-miR-29b-2-5p
- hsa-miR-142-3p
- hsa-miR-19b-3p
- hsa-miR-1-3p
- hsa-miR-124-3p

microRNA set: GO0006782 protoporphyrinogen ix biosynthetic process
